mitochondrial tRNA wobble position uridine thiolation
Xenopus tropicalis, Gene Ontology annotations

The process in which a uridine residue at position 34 in the anticodon of a mitochondrial tRNA is post-transcriptionally thiolated at the C2 position. This process involves transfer of a sulfur from L-cysteine to position C2 by several steps.

Identifier: GO:1990799
Parent terms: is a tRNA wobble position uridine thiolation; is a mitochondrial tRNA wobble uridine modification; is a mitochondrial tRNA thio-modification
Aspect: biological process
Evidence codes: IBA biological aspect of ancestor

Genes annotated directly (1):
- trmu (tRNA mitochondrial 2-thiouridylase): involved in, IBA
